Gene list: PMC5843664-41467 2018 3121 MOESM6 ESM.xlsx-T PX3 up-GeneSymbol
Species: Homo sapiens
Database: Enrichr library Rummagene signatures
Study: PMC5843664
Set type: gene sets mined from supplementary tables of open-access papers
Resource: https://rummagene.com/

Labelled up (469):
ABCA1 ABCD1 ACP5 ACSL4 ADAM9 ADAMDEC1 ADGRE2 ADGRE5 AGPAT4 AGTRAP AHCTF1 ALOX5AP AMPD3 ANAPC1 ANKLE2 ANTXR1 AP4B1 APOBEC3B APOBEC3D APOBEC3F APOBEC3G APOBEC3H APOBR APP ARAP1
ARG1 ARMC9 ARSB ATAD2 ATP11A ATP6AP1 ATP6AP2 ATP8A1 BASP1 BCAT1 BET1 BOP1 BPI BRAT1 BRIX1 BST1 BYSL C1R C4BPA C5AR1 CALHM5 CAMP CCDC86 CCDC88B CCNH
CCNL2 CD177 CD180 CD2 CD276 CD300A CD40 CD55 CD93 CDA CDH5 CDK1 CDK2 CEACAM1 CEACAM21 CEACAM5 CEACAM6 CEACAM7 CEBPZ CEP170 CFP CHD2 CHI3L1 CHTF18 CLCN7
CLDN1 CLEC11A COL12A1 COL5A1 COL5A2 COL5A3 COL7A1 COL8A1 CPNE2 CPXM1 CRNKL1 CRTAP CTHRC1 CTSG CTTNBP2NL CYBA CYBB CYP7B1 CYTH1 DAAM1 DAB2IP DCUN1D5 DDX18 DDX21 DEGS1
DENND3 DNMT1 DOCK9 DYSF ECE1 ELANE EMILIN2 ENG EOGT EPHB2 EPX ERCC2 ETV6 EXOSC9 F5 FANCI FAP FBLN2 FBXO6 FCER1G FCGR2A FCN1 FCN2 FGL2 FGR
FHL3 FHOD1 FKBP10 FKBP7 FKBP9 FMNL1 FMNL2 FN1 FPGS FSTL1 FTH1 FTL FTSJ3 GALNS GBP5 GFPT2 GGA2 GGH GJA1 GLA GNPAT GNS GOLGA7 GPAT4 GPRC5A
GPX8 GRN GSDME GTPBP4 GUCY1B1 H1-4 HAT1 HCK HEATR1 HIP1 HK3 HLA-DMB HLA-DQA1 HLA-DQA2 HLA-DQB1 HLA-DQB2 HMGB3 HMOX1 HOOK3 HSPBP1 HTRA3 HVCN1 ICAM1 IDO1 IFIT1
IFIT1B IFIT2 IFIT3 IFITM2 IFITM3 IGFBP7 IKBIP IL4I1 INTS1 INTS10 INTS5 IPO11 IRF2BP1 ISLR ITGA2B ITGAL ITGAM ITGAX ITGB2 ITGB3 ITGB5 ITPRIP KCNAB2 KDM2A KIF11
KNTC1 KPNA2 KRT17 LCN2 LGALS8 LIG1 LOX LOXL2 LPCAT1 LRRC15 LRRC25 LRRC8C LTB4R LTBP2 LTBP3 LTF MAD2L1 MAGED2 MALT1 MBNL1 MBOAT2 MCEMP1 MCM6 MCMBP MDN1
MED23 MED24 MFGE8 MGAM MGME1 MICAL2 MIF4GD MKI67 MMP1 MMP14 MMP2 MMP8 MMP9 MNDA MOB3A MOSPD2 MPO MSH6 MSR1 MTHFD1L MUC5B MYH10 MYO1F NCAPD2 NCAPD3
NCAPG NCAPH NCF1 NCF1B NCF1C NCF2 NCF4 NCSTN NDC1 NDC80 NEDD4 NEU1 NF1 NHLRC3 NLRC4 NNMT NOC2L NOC4L NOL11 NOL6 NOP14 NOP2 NPC1 NPL NRM
NUP58 ORC3 OSBPL11 OTULINL P2RX4 P3H1 P3H4 P4HA1 P4HA2 PADI2 PADI4 PAG1 PALD1 PALM2AKAP2 PANX1 PARVB PARVG PAXBP1 PDGFRB PDZD8 PECAM1 PEX5 PGLYRP1 PGM2L1 PIK3AP1
PLAUR PLBD1 PLBD2 PLEK PLIN2 PLOD1 PLOD2 PLOD3 PLSCR1 PLXDC2 PLXNC1 PLXND1 PODXL POLR1A POLR1B PPP1R18 PPP4R2 PREX1 PRIM2 PROS1 PRPF38B PRRC2C PRSS57 PRTN3 PSEN1
PSG1 PSG3 PSG4 PSG6 PSG7 PSG8 PSG9 PSME4 PTGES PTPN12 PTPRE PTPRJ PTX3 PUS7 PWP2 PXDN PYGL PYHIN1 QKI RAB11FIP1 RAB31 RAB32 RAI14 RANBP9 RB1
RCL1 RCN3 RETN RFC5 RFT1 RIF1 RNF121 RNF149 RNF181 RNF213 RRM1 RRM2 RRP1 RRP12 RRP8 RRP9 RRS1 S100A8 S100A9 SAAL1 SCAF11 SCD SDC2 SDCBP SDS
SERPINB10 SERPINB2 SERPINB8 SERPINE2 SERPINH1 SFRP4 SGTB SH3PXD2B SIAE SKAP2 SLC12A4 SLC12A7 SLC12A9 SLC15A3 SLC15A4 SLC16A3 SLC1A5 SLC2A1 SLC2A14 SLC2A3 SMC4 SNX8 SOAT1 SOD2 SP110
SPARC SPG21 SPINT2 SPN SPNS1 SRGAP2 STAT1 STEAP2 STING1 STMN1 STOM STX11 TBC1D2B TBL3 TCIRG1 TELO2 TFRC TGFB1 THADA THBS1 THBS2 TIA1 TIMM17B TLR2 TMBIM1
TMC5 TMEM106B TMEM176B TMEM201 TMEM209 TMEM41A TMEM65 TMTC3 TNC TOE1 TOMM40 TOMM5 TOP2A TPCN1 TRAF1 TRIP13 TRPV2 TRRAP TUBB1 TUBGCP4 TYMP UBE2L6 UHRF1 UNC13D UPP1
URB1 UTP20 UTP25 UTP6 VAMP7 VKORC1 VSNL1 WDR3 WDR36 WDR74 WDR75 WIPF1 WNT5A WTAP XPO5 XPO6 XRCC4 YME1L1 ZFYVE16
